# Cerebellum (part 1 of 5)

Organism: Homo sapiens
Source: Enrichr library Jensen TISSUES
Set type: genes or proteins expressed in a tissue or cell type
Resource: http://tissues.jensenlab.org/

Genes (14860):
61E3, A-575C2, A1BG, A1CF, A2A3Q1, A2BGT6, A2M, A4D104, A4D1Z2, A4GALT, A4GNT, A8MUH5, A8MZ04, AAAS, AACS, AADACL4, AADAT, AAGAB, AAK1, AAMDC, AAMP, AANAT, AARD, AARS1, AARS2,
AASDH, AASDHPPT, AASS, AATF, ABAT, ABCA10, ABCA12, ABCA13, ABCA2, ABCA3, ABCA5, ABCA7, ABCA8, ABCA9, ABCB10, ABCB11, ABCB4, ABCB5, ABCB7, ABCB8, ABCB9, ABCC1, ABCC10, ABCC11, ABCC12,
ABCC2, ABCC3, ABCC5, ABCC8, ABCC9, ABCD2, ABCD3, ABCD4, ABCE1, ABCF1, ABCF2, ABCF3, ABCG1, ABCG2, ABCG4, ABCG5, ABCG8, ABHD1, ABHD10, ABHD11, ABHD12, ABHD12B, ABHD13, ABHD14A-ACY1, ABHD14B,
ABHD15, ABHD16B, ABHD17A, ABHD17B, ABHD18, ABHD2, ABHD3, ABHD4, ABHD5, ABHD6, ABHD8, ABI1, ABI2, ABI3, ABI3BP, ABITRAM, ABL1, ABL2, ABLIM1, ABLIM2, ABLIM3, ABR, ABRA, ABRACL, ABRAXAS1,
ABRAXAS2, ABT1, ABTB1, ABTB2, ABTB3, AC026703, AC115618, AC145212, ACAA1, ACAA2, ACACA, ACACB, ACAD11, ACAD8, ACAD9, ACADL, ACADM, ACADS, ACADSB, ACADVL, ACAP1, ACAP2, ACAP3, ACAT1, ACAT2,
ACBD3, ACBD4, ACBD5, ACBD6, ACCS, ACCSL, ACD, ACER1, ACER3, ACHE, ACIN1, ACKR1, ACLY, ACO1, ACO2, ACOT1, ACOT11, ACOT12, ACOT13, ACOT2, ACOT4, ACOT6, ACOT7, ACOT8, ACOT9,
ACOX1, ACOX2, ACOX3, ACOXL, ACP1, ACP2, ACP6, ACP7, ACR, ACRBP, ACSBG1, ACSBG2, ACSF2, ACSF3, ACSL3, ACSL4, ACSL5, ACSL6, ACSM1, ACSM4, ACSM5, ACSS1, ACSS2, ACSS3, ACTA1,
ACTA2, ACTB, ACTBL2, ACTC1, ACTG1, ACTG2, ACTL6A, ACTL6B, ACTL7A, ACTL8, ACTL9, ACTN1, ACTN2, ACTN4, ACTR10, ACTR1A, ACTR1B, ACTR2, ACTR3, ACTR3B, ACTR3C, ACTR5, ACTR6, ACTR8, ACTRT2,
ACTRT3, ACVR1, ACVR1B, ACVR1C, ACVR2A, ACVR2B, ACVRL1, ACY1, ACY3, ACYP1, ACYP2, ADA, ADA2, ADAD1, ADAM10, ADAM11, ADAM12, ADAM15, ADAM17, ADAM19, ADAM20, ADAM21, ADAM22, ADAM23, ADAM29,
ADAM32, ADAM33, ADAM7, ADAM8, ADAM9, ADAMDEC1, ADAMTS1, ADAMTS10, ADAMTS12, ADAMTS13, ADAMTS15, ADAMTS16, ADAMTS18, ADAMTS19, ADAMTS2, ADAMTS20, ADAMTS3, ADAMTS5, ADAMTS6, ADAMTS9, ADAMTSL3, ADAMTSL4, ADAMTSL5, ADAR, ADARB1,
ADARB2, ADAT1, ADAT2, ADAT3, ADCK2, ADCK5, ADCY1, ADCY2, ADCY3, ADCY4, ADCY5, ADCY6, ADCY7, ADCY8, ADCY9, ADCYAP1R1, ADD1, ADD2, ADD3, ADGRA2, ADGRA3, ADGRB1, ADGRB2, ADGRB3, ADGRD1,
ADGRD2, ADGRE1, ADGRE3, ADGRE5, ADGRF2P, ADGRF3, ADGRF4, ADGRF5, ADGRG1, ADGRG2, ADGRG3, ADGRG4, ADGRG5, ADGRG7, ADGRL1, ADGRL3, ADH1A, ADH1B, ADH4, ADH6, ADHFE1, ADI1, ADIG, ADIPOR1, ADIPOR2,
ADIRF, ADISSP, ADK, ADM2, ADNP, ADNP2, ADO, ADORA1, ADORA3, ADPGK, ADPRH, ADPRM, ADPRS, ADRA1A, ADRA1D, ADRA2A, ADRA2B, ADRA2C, ADRB2, ADRM1, ADSL, ADSS2, ADTRP, AEBP1, AEBP2,
AFAP1, AFAP1L1, AFAP1L2, AFDN, AFF1, AFF2, AFF3, AFF4, AFG1L, AFG2A, AFG3L2, AFM, AFMID, AFP, AFTPH, AGA, AGAP1, AGAP10P, AGAP2, AGAP3, AGAP4, AGAP5, AGAP6, AGAP7P, AGBL1,
AGBL2, AGBL3, AGBL4, AGBL5, AGFG1, AGFG2, AGK, AGL, AGMO, AGO1, AGO2, AGO3, AGO4, AGPAT1, AGPAT2, AGPAT3, AGPAT4, AGPAT5, AGPS, AGR3, AGRN, AGRP, AGT, AGTPBP1, AGTR2,
AGTRAP, AGXT, AGXT2, AHCTF1, AHCY, AHCYL1, AHDC1, AHI1, AHNAK, AHNAK2, AHR, AHSA1, AHSA2P, AHSG, AIDA, AIF1, AIF1L, AIFM1, AIFM3, AIG1, AIM2, AIMP1, AIMP2, AIP, AIRE,
AIRIM, AJAP1, AJM1, AK1, AK2, AK3, AK4, AK5, AK7, AK8, AK9, AKAIN1, AKAP1, AKAP10, AKAP11, AKAP12, AKAP17A, AKAP19, AKAP3, AKAP4, AKAP5, AKAP6, AKAP7, AKAP8, AKAP8L,
AKAP9, AKIP1, AKIRIN1, AKIRIN2, AKNAD1, AKR1A1, AKR1B1, AKR1C1, AKR1C4, AKR1C8, AKR1E2, AKR7A2, AKT1, AKT1S1, AKT2, AKT3, AKTIP, AL137798, AL354822, AL354898, AL592170, ALAD, ALAS1, ALAS2, ALB,
ALCAM, ALDH16A1, ALDH18A1, ALDH1A1, ALDH1A2, ALDH1A3, ALDH1B1, ALDH1L1, ALDH1L2, ALDH2, ALDH3A2, ALDH3B2, ALDH4A1, ALDH5A1, ALDH6A1, ALDH7A1, ALDH9A1, ALDOA, ALDOB, ALDOC, ALG1, ALG10, ALG10B, ALG12, ALG13,
ALG2, ALG3, ALG5, ALG8, ALG9, ALK, ALKAL1, ALKBH1, ALKBH2, ALKBH3, ALKBH4, ALKBH5, ALKBH6, ALKBH7, ALKBH8, ALLC, ALMS1, ALOX12, ALOX15, ALOX5, ALOXE3, ALPK1, ALPK2, ALPK3, ALPL,
ALPP, ALS2, ALS2CL, ALX1, ALYREF, AMACR, AMBP, AMBRA1, AMD1, AMDHD1, AMDHD2, AMELX, AMELY, AMER1, AMER2, AMER3, AMFR, AMH, AMIGO1, AMIGO3, AMMECR1, AMN, AMN1, AMOT, AMOTL1,
AMOTL2, AMPD1, AMPD2, AMPD3, AMPH, AMT, AMTN, AMY2B, AMZ1, AMZ2, ANAPC1, ANAPC10, ANAPC11, ANAPC13, ANAPC15, ANAPC16, ANAPC2, ANAPC4, ANAPC5, ANAPC7, ANGEL1, ANGEL2, ANGPT1, ANGPT2, ANGPT4,
ANGPTL1, ANGPTL2, ANGPTL3, ANGPTL4, ANGPTL5, ANGPTL7, ANK1, ANK2, ANK3, ANKAR, ANKDD1A, ANKEF1, ANKFN1, ANKFY1, ANKH, ANKIB1, ANKK1, ANKLE1, ANKLE2, ANKMY1, ANKMY2, ANKRA2, ANKRD10, ANKRD11, ANKRD12,
ANKRD13A, ANKRD13B, ANKRD13C, ANKRD13C-DT, ANKRD13D, ANKRD16, ANKRD17, ANKRD18A, ANKRD18B, ANKRD2, ANKRD20A1, ANKRD20A2P, ANKRD20A4P, ANKRD23, ANKRD24, ANKRD26, ANKRD27, ANKRD29, ANKRD30A, ANKRD30B, ANKRD31, ANKRD33, ANKRD33B, ANKRD34A, ANKRD34B,
ANKRD35, ANKRD36, ANKRD36C, ANKRD37, ANKRD39, ANKRD40, ANKRD42, ANKRD44, ANKRD46, ANKRD49, ANKRD52, ANKRD53, ANKRD54, ANKRD55, ANKRD6, ANKRD61, ANKRD7, ANKS1A, ANKS1B, ANKS3, ANKS4B, ANKS6, ANKUB1, ANKZF1, ANLN,
ANO10, ANO2, ANO3, ANO4, ANO5, ANO7, ANO8, ANO9, ANOS1, ANP32A, ANP32B, ANP32E, ANTKMT, ANTXR1, ANXA1, ANXA10, ANXA11, ANXA13, ANXA2, ANXA2R, ANXA3, ANXA5, ANXA6, ANXA7, ANXA8L1,
ANXA9, AOAH, AOC1, AOC2, AOPEP, AOX1, AP1AR, AP1B1, AP1G1, AP1G2, AP1M1, AP1S1, AP1S2, AP1S3, AP2A1, AP2A2, AP2B1, AP2M1, AP2S1, AP3B1, AP3B2, AP3D1, AP3M1, AP3M2, AP3S1,
AP3S2, AP4B1, AP4E1, AP4M1, AP4S1, AP5M1, AP5S1, AP5Z1, APAF1, APBA1, APBA2, APBA3, APBB1, APBB1IP, APBB2, APBB3, APC, APC2, APCDD1, APEH, APEX1, APEX2, APH1A, APH1B, API5,
APIP, APLF, APLP1, APLP2, APMAP, APOA4, APOBEC3A, APOBEC3D, APOBEC4, APOBR, APOC2, APOD, APOE, APOF, APOL1, APOL2, APOL4, APOL5, APOL6, APOLD1, APOM, APOO, APOOL, APP, APPBP2,
APPL1, APPL2, APRT, APTX, AQP1, AQP11, AQP12A, AQP12B, AQP3, AQP4, AQP6, AQP7, AQR, AR, ARAF, ARAP1, ARAP2, ARAP3, ARB2A, ARC, ARCN1, AREG, AREL1, ARF1, ARF3,
ARF4, ARF5, ARF6, ARFGAP1, ARFGAP2, ARFGAP3, ARFGEF1, ARFGEF2, ARFGEF3, ARFIP1, ARFIP2, ARFRP1, ARG2, ARGFX, ARGLU1, ARHGAP1, ARHGAP10, ARHGAP11A, ARHGAP11B, ARHGAP12, ARHGAP15, ARHGAP17, ARHGAP18, ARHGAP19, ARHGAP20,
ARHGAP21, ARHGAP22, ARHGAP23, ARHGAP24, ARHGAP26, ARHGAP27, ARHGAP28, ARHGAP29, ARHGAP30, ARHGAP31, ARHGAP32, ARHGAP33, ARHGAP35, ARHGAP36, ARHGAP39, ARHGAP4, ARHGAP40, ARHGAP42, ARHGAP44, ARHGAP45, ARHGAP5, ARHGAP6, ARHGAP9, ARHGDIA, ARHGDIB,
ARHGDIG, ARHGEF1, ARHGEF10, ARHGEF10L, ARHGEF11, ARHGEF12, ARHGEF15, ARHGEF16, ARHGEF17, ARHGEF18, ARHGEF2, ARHGEF25, ARHGEF28, ARHGEF3, ARHGEF33, ARHGEF37, ARHGEF38, ARHGEF39, ARHGEF4, ARHGEF40, ARHGEF5, ARHGEF6, ARHGEF7, ARHGEF9, ARID1A,
ARID1B, ARID4A, ARID5A, ARID5B, ARIH1, ARIH2, ARK2C, ARK2N, ARL1, ARL10, ARL11, ARL13A, ARL13B, ARL14, ARL14EP, ARL15, ARL16, ARL17B, ARL2, ARL2BP, ARL3, ARL4A, ARL4C, ARL4D, ARL5A,
ARL5B, ARL6, ARL6IP1, ARL6IP4, ARL6IP5, ARL6IP6, ARL8A, ARL8B, ARLN, ARMC1, ARMC10, ARMC2, ARMC3, ARMC5, ARMC6, ARMC7, ARMC8, ARMC9, ARMCX1, ARMCX2, ARMCX3, ARMCX4, ARMCX5, ARMCX6, ARMH1,
ARMH3, ARMH4, ARNT, ARNT2, ARPC1A, ARPC2, ARPC3, ARPC4, ARPC5, ARPC5L, ARPIN, ARPP19, ARPP21, ARRB1, ARRB2, ARRDC1, ARRDC1-AS1, ARRDC3, ARRDC4, ARSA, ARSB, ARSD, ARSG, ARSJ, ARSK,
ART1, ART3, ART4, ART5, ARTN, ARV1, ARVCF, AS3MT, ASAH1, ASAP1, ASAP2, ASAP3, ASB1, ASB10, ASB13, ASB14, ASB15, ASB16, ASB3, ASB4, ASB5, ASB6, ASB7, ASB8, ASB9,
ASCC1, ASCC2, ASCC3, ASCL1, ASCL3, ASCL4, ASF1A, ASGR1, ASGR2, ASH1L, ASH2L, ASIC1, ASIC2, ASIC3, ASIC4, ASL, ASMTL, ASNS, ASNSD1, ASPA, ASPDH, ASPH, ASPHD1, ASPHD2, ASPM,
ASPN, ASPRV1, ASPSCR1, ASRGL1, ASS1, ASTE1, ASTL, ASTN1, ASTN2, ASXL1, ASXL2, ASXL3, ATAD1, ATAD2, ATAD2B, ATAD3A, ATAD3B, ATAD5, ATAT1, ATCAY, ATE1, ATF1, ATF2, ATF3, ATF4,
ATF5, ATF6, ATF7, ATF7IP, ATF7IP2, ATG10, ATG101, ATG12, ATG13, ATG14, ATG16L1, ATG16L2, ATG2A, ATG2B, ATG3, ATG4A, ATG4B, ATG4C, ATG4D, ATG5, ATG7, ATG9A, ATIC, ATL1, ATL2,
ATL3, ATM, ATMIN, ATN1, ATOH7, ATOH8, ATOSA, ATOSB, ATOX1, ATP10A, ATP10B, ATP10D, ATP11A, ATP11AUN, ATP11B, ATP13A1, ATP13A2, ATP13A3, ATP13A4, ATP13A5, ATP1A1, ATP1A1-AS1, ATP1A2, ATP1A3, ATP1A4,
ATP1B1, ATP1B2, ATP1B3, ATP1B4, ATP23, ATP2A1, ATP2A2, ATP2A3, ATP2B1, ATP2B2, ATP2B3, ATP2B4, ATP2C1, ATP4A, ATP4B, ATP5F1A, ATP5F1B, ATP5F1C, ATP5F1D, ATP5F1E, ATP5IF1, ATP5MC1, ATP5MC2, ATP5MC3, ATP5ME,
ATP5MF, ATP5MG, ATP5MJ, ATP5MK, ATP5PB, ATP5PD, ATP5PF, ATP5PO, ATP6AP1, ATP6AP1L, ATP6AP2, ATP6V0A1, ATP6V0A2, ATP6V0B, ATP6V0C, ATP6V0D1, ATP6V0D2, ATP6V0E1, ATP6V0E2, ATP6V1A, ATP6V1B1, ATP6V1B2, ATP6V1C1, ATP6V1C2, ATP6V1D,
ATP6V1E1, ATP6V1F, ATP6V1G1, ATP6V1G2, ATP6V1H, ATP7A, ATP7B, ATP8A1, ATP8A2, ATP8B1, ATP8B2, ATP8B3, ATP8B4, ATP9A, ATP9B, ATPAF1, ATPAF2, ATR, ATRAID, ATRIP, ATRN, ATRNL1, ATRX, ATXN1, ATXN10,
ATXN2, ATXN2L, ATXN3, ATXN3L, ATXN7, ATXN7L1, ATXN7L2, ATXN7L3, AUH, AUNIP, AUP1, AURKA, AURKAIP1, AURKB, AUTS2, AVEN, AVIL, AVL9, AVPI1, AVPR1B, AVPR2, AWAT1, AXDND1, AXIN1, AXIN2,
AXL, AZGP1, AZI2, AZIN1, AZIN2, AZU1, B1AKH7, B2M, B3GALNT1, B3GALNT2, B3GALT1, B3GALT2, B3GALT5, B3GALT6, B3GAT1, B3GAT2, B3GAT3, B3GLCT, B3GNT1, B3GNT4, B3GNT5, B3GNT6, B3GNT7, B3GNT9, B4DH84,
B4DJX3, B4DUG6, B4GALNT1, B4GALNT2, B4GALNT4, B4GALT1, B4GALT2, B4GALT3, B4GALT4, B4GALT5, B4GALT6, B4GALT7, B5MC12, B8ZZ63, B8ZZR3, B8ZZY5, B9A019, B9D1, B9D2, BAALC, BABAM1, BABAM2, BACE1, BACE2, BACH1,
BACH2, BAD, BAG1, BAG2, BAG3, BAG4, BAG5, BAG6, BAHCC1, BAHD1, BAIAP2, BAIAP2L1, BAIAP2L2, BAIAP3, BAK1, BAMBI, BANF1, BANF2, BANK1, BANP, BAP1, BARD1, BARHL1, BARHL2, BASP1,
BATF, BATF2, BAX, BAZ1A, BAZ1B, BAZ2A, BAZ2B, BBC3, BBLN, BBOF1, BBS1, BBS10, BBS12, BBS2, BBS4, BBS5, BBS7, BBS9, BBX, BCAM, BCAN, BCAP29, BCAP31, BCAR1, BCAR3,
BCAS1, BCAS2, BCAS3, BCAS4, BCAT1, BCAT2, BCCIP, BCDIN3D, BCHE, BCKDHA, BCKDHB, BCKDK, BCL10, BCL11A, BCL2L1, BCL2L10, BCL2L11, BCL2L12, BCL2L13, BCL2L15, BCL2L2, BCL6, BCL7A, BCL7B, BCL7C,
BCL9, BCL9L, BCLAF1, BCLAF3, BCO1, BCO2, BCOR, BCORL1, BCR, BCS1L, BDH1, BDH2, BDKRB1, BDKRB2, BDNF, BDP1, BEAN1, BECN1, BEGAIN, BEND2, BEND3, BEND4, BEND5, BEND6, BEND7,
BEST3, BET1L, BEX1, BEX2, BEX3, BEX4, BEX5, BFAR, BFSP1, BFSP2, BGLAP, BGN, BHLHA9, BHLHE22, BHLHE23, BHLHE40, BHLHE41, BICC1, BICD1, BICD2, BICDL1, BICDL2, BICRA, BICRAL, BID,
BIK, BIN1, BIN2, BIRC2, BIRC5, BIRC6, BIRC7, BIRC8, BIVM, BKGD, BLACE, BLCAP, BLK, BLM, BLMH, BLNK, BLOC1S1, BLOC1S2, BLOC1S4, BLOC1S6, BLTP1, BLTP2, BLTP3A, BLTP3B, BLVRA,
BLVRB, BLZF1, BMAL1, BMAL2, BMERB1, BMF, BMI1, BMP1, BMP2K, BMP3, BMP4, BMP6, BMPER, BMPR1A, BMPR1B, BMPR2, BMS1, BMX, BNC2, BNIP1, BNIP2, BNIP3, BNIP3L, BNIP5, BNIPL,
BOC, BOD1, BOD1L1, BOK, BOLA1, BOLA2, BOLA3, BOLL, BORA, BORCS5, BORCS6, BORCS7, BPGM, BPHL, BPIFB3, BPIFB6, BPIFC, BPNT2, BPTF, BRAF, BRAP, BRAT1, BRCA1, BRCA2, BRD1,
BRD10, BRD2, BRD3, BRD4, BRD7, BRD8, BRD9, BRDT, BRF1, BRF2, BRI3, BRI3BP, BRICD5, BRINP1, BRIP1, BRIX1, BRMS1, BRMS1L, BROX, BRPF1, BRPF3, BRS3, BRSK1, BRSK2, BRWD1,
BRWD3, BSCL2, BSDC1, BSG, BSN, BSPH1, BSPRY, BST2, BSX, BTAF1, BTBD1, BTBD10, BTBD16, BTBD17, BTBD18, BTBD19, BTBD2, BTBD3, BTBD6, BTBD7, BTBD8, BTBD9, BTD, BTF3, BTF3L4,
BTG1, BTG2, BTG3, BTK, BTN2A1, BTN2A2, BTN3A1, BTN3A2, BTN3A3, BTNL3, BTNL8, BTNL9, BTRC, BUB1, BUB1B, BUB3, BUD13, BUD23, BUD31, BYSL, BZW1, BZW2, C10orf120, C10orf55, C10orf62,
C10orf67, C10orf71, C10orf88, C10orf90, C10orf95, C11orf24, C11ORF48, C11orf52, C11orf58, C11orf65, C11orf68, C11orf71, C11orf86, C11orf87, C11orf96, C12orf43, C12orf57, C12orf60, C12orf76, C14orf119, C14orf132, C14orf180, C14orf39, C14orf93, C15orf32,
C15orf40, C15orf61, C16orf46, C16orf54, C16orf78, C16orf86, C16orf89, C16orf96, C17orf100, C17orf58, C17orf78, C18ORF21, C18orf32, C18orf54, C19orf12, C19orf18, C19orf33, C19orf38, C19orf44, C19orf47, C19orf53, C19orf81, C1D, C1GALT1, C1GALT1C1,
C1orf105, C1orf115, C1orf116, C1orf122, C1orf141, C1orf159, C1orf162, C1orf167, C1orf174, C1orf185, C1orf198, C1orf21, C1orf216, C1orf220, C1orf226, C1orf35, C1orf50, C1orf52, C1orf54, C1orf56, C1orf74, C1orf87, C1orf94, C1QA, C1QB,
C1QBP, C1QC, C1QL1, C1QL2, C1QTNF1, C1QTNF2, C1QTNF3, C1QTNF4, C1QTNF6, C1QTNF7, C1QTNF9, C1QTNF9B, C1RL, C20orf144, C20orf96, C21orf58, C21orf91, C22orf15, C22orf23, C22orf31, C22orf39, C22orf46P, C2CD2, C2CD2L, C2CD3,
C2CD4B, C2CD5, C2orf15, C2orf42, C2orf66, C2orf68, C2orf69, C2orf80, C2orf81, C3, C3orf18, C3orf36, C3orf38, C3orf52, C3orf62, C3orf70, C3orf80, C4B, C4BPA, C4BPB, C4orf33, C4orf36, C5AR1, C5AR2, C5orf15,
C5orf22, C5orf24, C5orf34, C5orf46, C5orf47, C5orf52, C5orf58, C6orf118, C6orf132, C6orf136, C6orf15, C6orf163, C6orf58, C6orf62, C6orf89, C7, C7orf25, C8B, C8orf33, C8orf34, C8orf44, C8orf48, C8orf58, C8orf76, C8orf82,
C9J9V8, C9JKK2, C9JYP6, C9orf153, C9orf163, C9orf40, C9orf43, C9orf50, C9orf57, C9orf78, C9orf85, CA1, CA10, CA11, CA13, CA14, CA2, CA3, CA4, CA5B, CA7, CA8, CA9, CAAP1, CAB39,
CAB39L, CABIN1, CABLES2, CABP1, CABP5, CACFD1, CACHD1, CACNA1A, CACNA1C, CACNA1D, CACNA1E, CACNA1G, CACNA1H, CACNA1S, CACNA2D1, CACNA2D2, CACNA2D4, CACNB1, CACNB2, CACNB3, CACNB4, CACNG1, CACNG2, CACNG3, CACNG5,
CACNG7, CACTIN, CACUL1, CACYBP, CAD, CADM1, CADM2, CADM3, CADM4, CADPS, CADPS2, CAGE1, CALB1, CALB2, CALCA, CALCOCO1, CALCOCO2, CALCR, CALCRL, CALD1, CALHM1, CALHM2, CALHM3, CALHM4, CALHM6,
CALM1, CALM2, CALM3, CALML3, CALML4, CALML6, CALN1, CALR, CALU, CALY, CAMK1, CAMK1D, CAMK1G, CAMK2A, CAMK2D, CAMK2G, CAMK2N1, CAMK2N2, CAMK4, CAMKK1, CAMKK2, CAMKMT, CAMLG, CAMP, CAMSAP1,
CAMSAP2, CAMSAP3, CAMTA1, CAMTA2, CAND1, CAND2, CANT1, CANX, CAP1, CAP2, CAPG, CAPN1, CAPN10, CAPN11, CAPN12, CAPN13, CAPN14, CAPN15, CAPN2, CAPN3, CAPN5, CAPN6, CAPN7, CAPN8, CAPN9,
CAPNS1, CAPRIN1, CAPRIN2, CAPS2, CAPSL, CAPZA1, CAPZA2, CAPZB, CARD10, CARD11, CARD14, CARD16, CARD19, CARD8, CARD9, CARF, CARHSP1, CARM1, CARMIL1, CARMIL2, CARMIL3, CARNMT1, CARNS1, CARS1, CARS2,
CARTPT, CASC3, CASD1, CASK, CASKIN1, CASKIN2, CASP1, CASP10, CASP16P, CASP2, CASP3, CASP4, CASP5, CASP6, CASP7, CASP8, CASP9, CASQ1, CASQ2, CASS4, CAST, CASTOR1, CASTOR2, CASTOR3P, CASZ1,
CATIP, CATSPER2, CATSPERB, CATSPERG, CATSPERQ, CATSPERT, CATSPERZ, CAV3, CAVIN1, CAVIN4, CBARP, CBFA2T2, CBFA2T3, CBFB, CBL, CBLB, CBLC, CBLL1, CBLL2, CBLN1, CBLN3, CBR1, CBR3, CBR4, CBS,
CBX1, CBX2, CBX3, CBX4, CBX5, CBX6, CBX7, CBX8, CBY1, CC2D1A, CC2D1B, CC2D2A, CCAR1, CCAR2, CCBE1, CCDC102A, CCDC102B, CCDC106, CCDC107, CCDC110, CCDC112, CCDC116, CCDC117, CCDC12, CCDC120,
CCDC121, CCDC122, CCDC124, CCDC125, CCDC126, CCDC127, CCDC134, CCDC136, CCDC138, CCDC14, CCDC140, CCDC141, CCDC142, CCDC144A, CCDC144NL, CCDC146, CCDC148, CCDC149, CCDC15, CCDC150, CCDC152, CCDC154, CCDC157, CCDC158, CCDC159,
CCDC160, CCDC167, CCDC170, CCDC171, CCDC172, CCDC174, CCDC175, CCDC178, CCDC18, CCDC180, CCDC181, CCDC182, CCDC183, CCDC184, CCDC185, CCDC186, CCDC190, CCDC191, CCDC198, CCDC25, CCDC28A, CCDC28B, CCDC30, CCDC32, CCDC34,
CCDC38, CCDC40, CCDC42, CCDC43, CCDC47, CCDC50, CCDC51, CCDC57, CCDC59, CCDC6, CCDC60, CCDC61, CCDC62, CCDC63, CCDC66, CCDC68, CCDC69, CCDC7, CCDC70, CCDC71, CCDC73, CCDC74B, CCDC77, CCDC78, CCDC8,
CCDC81, CCDC82, CCDC83, CCDC85A, CCDC85B, CCDC85C, CCDC86, CCDC88A, CCDC88B, CCDC88C, CCDC89, CCDC9, CCDC90B, CCDC91, CCDC92, CCDC93, CCDC97, CCDC9B, CCER1, CCIN, CCK, CCKAR, CCKBR, CCL14, CCL17,
CCL2, CCL23, CCL4, CCM2, CCM2L, CCN1, CCN2, CCN3, CCN4, CCNB1, CCNB1IP1, CCNB2, CCNB3, CCNC, CCND1, CCND2, CCND3, CCNDBP1, CCNE1, CCNE2, CCNF, CCNG1, CCNG2, CCNH, CCNI,
CCNI2, CCNJ, CCNJL, CCNK, CCNL1, CCNL2, CCNP, CCNT1, CCNT2, CCNY, CCNYL1, CCP110, CCPG1, CCR10, CCR2, CCR4, CCR6, CCR9, CCS, CCSAP, CCSER1, CCSER2, CCT2, CCT3, CCT4,
CCT5, CCT6A, CCT6B, CCT7, CCT8, CCT8L2, CCZ1, CCZ1B, CD101, CD109, CD14, CD151, CD160, CD163L1, CD164, CD19, CD1A, CD1B, CD200, CD209, CD244, CD248, CD274, CD276, CD2AP,
CD2BP2, CD300A, CD300LD, CD300LF, CD300LG, CD302, CD320, CD33, CD34, CD37, CD38, CD3E, CD3G, CD4, CD40, CD40LG, CD44, CD46, CD47, CD53, CD55, CD58, CD59, CD6, CD63,
CD68, CD72, CD74, CD79B, CD81, CD83, CD86, CD8B, CD9, CD93, CD96, CD99, CD99L2, CDADC1, CDAN1, CDC123, CDC14A, CDC14B, CDC16, CDC20, CDC20B, CDC23, CDC25A, CDC25B, CDC25C,
CDC26, CDC27, CDC34, CDC37, CDC37L1, CDC40, CDC42, CDC42BPA, CDC42BPB, CDC42BPG, CDC42EP1, CDC42EP2, CDC42EP3, CDC42EP4, CDC42SE1, CDC42SE2, CDC45, CDC50A, CDC50B, CDC5L, CDC6, CDC7, CDC73, CDCA2, CDCA3,
CDCA5, CDCA7, CDCA7L, CDCA8, CDCP1, CDH1, CDH10, CDH11, CDH12, CDH13, CDH15, CDH18, CDH19, CDH2, CDH20, CDH22, CDH23, CDH24, CDH26, CDH4, CDH5, CDH6, CDH7, CDH8, CDHR2,
CDHR3, CDHR4, CDHR5, CDIN1, CDIP1, CDIPT, CDK10, CDK11A, CDK12, CDK13, CDK14, CDK15, CDK16, CDK17, CDK18, CDK19, CDK20, CDK2AP1, CDK2AP2, CDK4, CDK5, CDK5R1, CDK5R2, CDK5RAP1, CDK5RAP2,
CDK5RAP3, CDK6, CDK7, CDK8, CDK9, CDKAL1, CDKL2, CDKL3, CDKL4, CDKL5, CDKN1A, CDKN1B, CDKN1C, CDKN2A, CDKN2AIP, CDKN2B, CDKN2C, CDKN2D, CDKN3, CDNF, CDO1, CDON, CDPF1, CDR1, CDR2,
CDR2L, CDRT15, CDRT4, CDS1, CDS2, CDT1, CDV3, CDX4, CDYL, CDYL2, CEACAM1, CEACAM19, CEACAM21, CEACAM4, CEACAM6, CEACAM8, CEBPB, CEBPD, CEBPG, CEBPZ, CECR2, CEL, CELF1, CELF2, CELF3,
CELF4, CELF5, CELF6, CELSR2, CELSR3, CEMIP, CEMIP2, CENATAC, CEND1, CENPA, CENPB, CENPBD1P, CENPC, CENPF, CENPH, CENPI, CENPK, CENPL, CENPM, CENPO, CENPP, CENPS-CORT, CENPT, CENPU, CENPV,
CEP104, CEP112, CEP120, CEP126, CEP128, CEP131, CEP15, CEP152, CEP162, CEP164, CEP170, CEP170B, CEP19, CEP192, CEP20, CEP290, CEP295, CEP350, CEP41, CEP43, CEP44, CEP55, CEP57, CEP57L1, CEP63,
CEP68, CEP70, CEP72, CEP76, CEP78, CEP83, CEP85, CEP85L, CEP89, CEP97, CEPT1, CERCAM, CERK, CERKL, CERS1, CERS2, CERS3, CERS4, CERS5, CERS6, CERT1, CES1, CES2, CES3, CES4A,
CES5A, CETN1, CETN2, CETN3, CFAP100, CFAP107, CFAP119, CFAP126, CFAP141, CFAP144, CFAP144P1, CFAP157, CFAP161, CFAP184, CFAP20, CFAP206, CFAP210, CFAP251, CFAP263, CFAP276, CFAP298, CFAP299, CFAP300, CFAP36, CFAP410,
CFAP43, CFAP45, CFAP46, CFAP47, CFAP52, CFAP53, CFAP54, CFAP57, CFAP58, CFAP61, CFAP65, CFAP68, CFAP70, CFAP73, CFAP77, CFAP90, CFAP91, CFAP92, CFAP95, CFAP96, CFAP97, CFAP97D1, CFB, CFC1, CFDP1,
CFH, CFHR1, CFHR5, CFI, CFL1, CFL2, CFLAR, CFTR, CGAS, CGGBP1, CGN, CGREF1, CGRRF1, CHAC1, CHAC2, CHAD, CHADL, CHAF1B, CHAMP1, CHCHD1, CHCHD2, CHCHD3, CHCHD4, CHCHD5, CHCHD6,
CHCHD7, CHCT1, CHD1, CHD1L, CHD2, CHD3, CHD4, CHD5, CHD6, CHD7, CHD8, CHD9, CHDH, CHERP, CHFR, CHGA, CHGB, CHI3L2, CHIA, CHIC2, CHID1, CHIT1, CHL1, CHLSN, CHM,
CHML, CHMP1A, CHMP2A, CHMP2B, CHMP3, CHMP4A, CHMP4B, CHMP4C, CHMP5, CHMP6, CHMP7, CHN1, CHN2, CHODL, CHORDC1, CHP1, CHP2, CHPF, CHPF2, CHPT1, CHRAC1, CHRD, CHRDL1, CHRDL2, CHRM1,
CHRM2, CHRM3, CHRM4, CHRM5, CHRNA1, CHRNA10, CHRNA2, CHRNA3, CHRNA4, CHRNA5, CHRNA7, CHRNB1, CHRNB2, CHRNB3, CHRNE, CHRNG, CHST1, CHST10, CHST11, CHST12, CHST15, CHST2, CHST5, CHST8, CHST9,
CHSY1, CHTF8, CHTOP, CHUK, CHURC1-FNTB, CIAO1, CIAO2A, CIAO2B, CIAO3, CIAPIN1, CIART, CIB1, CIB2, CIB3, CIB4, CIBAR1, CIC, CIDEB, CIDEC, CIITA, CILK1, CILP, CILP2, CIMAP1A, CIMAP1D,
CIMAP2, CIMAP3, CIMIP1, CIMIP2A, CIMIP2C, CIMIP4, CIMIP6, CINP, CIP2A, CIPC, CIRBP, CIROZ, CIRSR, CISD1, CISD2, CISD3, CISH, CIT, CITED2, CIZ1, CKAP2, CKAP2L, CKAP4, CKAP5, CKB,
CKLF, CKMT1A, CKMT1B, CKMT2, CKS1B, CKS2, CLASP1, CLASP2, CLASRP, CLCA2, CLCA4, CLCC1, CLCN2, CLCN3, CLCN4, CLCN5, CLCN6, CLCN7, CLDN1, CLDN10, CLDN11, CLDN12, CLDN14, CLDN15, CLDN18,
CLDN2, CLDN20, CLDN3, CLDN4, CLDN5, CLDN7, CLDND1, CLDND2, CLEC10A, CLEC11A, CLEC16A, CLEC18A, CLEC18C, CLEC1A, CLEC2B, CLEC2D, CLEC2L, CLEC3A, CLEC3B, CLEC4C, CLEC4D, CLEC4E, CLEC4F, CLEC4M, CLEC7A,
CLGN, CLHC1, CLIC1, CLIC2, CLIC4, CLINT1, CLIP1, CLIP2, CLIP3, CLIP4, CLK1, CLK2, CLK3, CLK4, CLMN, CLMP, CLN3, CLN5, CLN6, CLNK, CLNS1A, CLOCK, CLP1, CLPB, CLPP,
CLPS, CLPSL2, CLPTM1, CLPTM1L, CLPX, CLRN1, CLRN2, CLRN3, CLSTN1, CLSTN2, CLSTN3, CLTA, CLTB, CLTC, CLTRN, CLU, CLUH, CLUL1, CLVS1, CLVS2, CLXN, CLYBL, CMAS, CMBL, CMC1,
CMC2, CMC4, CMIP, CMKLR1, CMKLR2, CMPK1, CMPK2, CMSS1, CMTM1, CMTM2, CMTM3, CMTM4, CMTM5, CMTM6, CMTM7, CMTM8, CMTR1, CMYA5, CNBD1, CNBD2, CNBP, CNDP1, CNDP2, CNGA2, CNGB3,
CNIH1, CNIH2, CNIH4, CNKSR1, CNKSR2, CNKSR3, CNMD, CNN2, CNN3, CNNM1, CNNM2, CNNM3, CNNM4, CNOT1, CNOT10, CNOT11, CNOT12, CNOT2, CNOT3, CNOT4, CNOT6, CNOT6L, CNOT7, CNOT8, CNOT9,
CNP, CNPPD1, CNPY1, CNPY2, CNPY3, CNPY4, CNR1, CNR2, CNRIP1, CNST, CNTD1, CNTF, CNTFR, CNTLN, CNTN1, CNTN2, CNTN3, CNTN4, CNTN5, CNTN6, CNTNAP1, CNTNAP2, CNTNAP3, CNTNAP3B, CNTNAP4,
CNTRL, CNTROB, COA1, COA3, COA4, COA5, COA6, COA7, COASY, COBL, COG1, COG2, COG3, COG4, COG5, COG6, COG7, COG8, COIL, COL11A2, COL13A1, COL15A1, COL16A1, COL18A1, COL19A1,
COL1A1, COL1A2, COL21A1, COL22A1, COL23A1, COL24A1, COL27A1, COL28A1, COL3A1, COL4A2, COL4A3, COL5A1, COL5A3, COL6A1, COL6A2, COL6A5, COL6A6, COL7A1, COL8A2, COL9A3, COLCA1, COLEC10, COLEC11, COLEC12, COLGALT1,
COLGALT2, COLQ, COMMD1, COMMD10, COMMD2, COMMD3, COMMD4, COMMD5, COMMD6, COMMD7, COMMD8, COMMD9, COMP, COMT, COP1, COPA, COPB1, COPB2, COPE, COPG1, COPG2, COPRS, COPS2, COPS3, COPS4,
COPS5, COPS6, COPS7A, COPS7B, COPS8, COPS9, COPZ1, COPZ2, COQ10A, COQ2, COQ3, COQ4, COQ5, COQ6, COQ7, COQ8A, COQ8B, COQ9, CORO1A, CORO1B, CORO1C, CORO2A, CORO2B, COTL1, COX10,
COX11, COX14, COX15, COX16, COX17, COX18, COX19, COX20, COX4I1, COX5A, COX5B, COX6A1, COX6A1P2, COX6A2, COX6B1, COX6C, COX7A1, COX7A2, COX7A2L, COX7B, COX7C, COX8A, COXFA4, CP, CPA1,
CPA3, CPA4, CPA5, CPAMD8, CPAP, CPB2, CPD, CPE, CPEB1, CPEB2, CPEB3, CPEB4, CPLANE1, CPLANE2, CPLX2, CPN2, CPNE1, CPNE2, CPNE3, CPNE5, CPNE6, CPNE7, CPNE8, CPNE9, CPO,
CPPED1, CPQ, CPSF2, CPSF3, CPSF4, CPSF4L, CPSF6, CPSF7, CPT1A, CPT1B, CPT1C, CPT2, CPTP, CPVL, CPXCR1, CPXM1, CRABP1, CRACD, CRACDL, CRACR2A, CRACR2B, CRADD, CRAMP1, CRAT, CRB1,
CRB2, CRBN, CRCP, CREB1, CREB3, CREB3L1, CREB3L2, CREB3L3, CREB3L4, CREB5, CREBBP, CREBL2, CREBRF, CREBZF, CREG1, CRELD1, CRELD2, CREM, CRH, CRHR1, CRHR2, CRIM1, CRIP1, CRIP2, CRIP3,
CRIPAK, CRIPT, CRISP2, CRISP3, CRISPLD1, CRISPLD2, CRK, CRKL, CRLF1, CRLF3, CRLS1, CRMP1, CRNKL1, CROT, CRPPA, CRTAC1, CRTAM, CRTAP, CRTC1, CRTC2, CRTC3, CRX, CRY1, CRY2, CRYAB,
CRYBA2, CRYBB2, CRYBG1, CRYBG2, CRYBG3, CRYGB, CRYGD, CRYGS, CRYL1, CRYM, CRYZ, CRYZL1, CS, CSAD, CSDC2, CSDE1, CSE1L, CSF1R, CSF2RB, CSF3, CSF3R, CSGALNACT2, CSK, CSKMT, CSMD1,
CSMD2, CSMD3, CSNK1A1, CSNK1D, CSNK1E, CSNK1G1, CSNK1G2, CSNK1G3, CSNK2A1, CSNK2A2, CSNK2B, CSPG4, CSPG5, CSPP1, CSRNP1, CSRNP2, CSRNP3, CSRP1, CSRP2, CST3, CST6, CST7, CST8, CST9, CSTB,
CSTF1, CSTF2, CSTF2T, CSTF3, CSTPP1, CT47A12, CT47A2, CT47B1, CT83, CTAGE1, CTAGE4, CTAGE8, CTBP1, CTBP2, CTBS, CTC1, CTCF, CTDNEP1, CTDP1, CTDSP1, CTDSP2, CTDSPL, CTDSPL2, CTF1, CTH,
CTHRC1, CTIF, CTNNA1, CTNNA2, CTNNA3, CTNNB1, CTNNBIP1, CTNNBL1, CTNND1, CTNND2, CTPS1, CTPS2, CTR9, CTRC, CTSA, CTSB, CTSC, CTSD, CTSF, CTSH, CTSK, CTSL, CTSV, CTSW, CTSZ
